Organism: Homo sapiens
Source: miEAA, miRWalk Pathways mature

microRNAs (15):
- hsa-miR-18a-5p
- hsa-miR-186-5p
- hsa-miR-124-3p
- hsa-miR-192-5p
- hsa-miR-215-5p
- hsa-miR-18a-3p
- hsa-miR-122-5p
- hsa-miR-98-5p
- hsa-miR-631
- hsa-miR-17-5p
- hsa-miR-100-5p
- hsa-miR-1-3p
- hsa-miR-199a-5p
- hsa-let-7b-5p
- hsa-miR-26b-5p

microRNA set: hsa00920 Sulfur metabolism
